clathrin-coated vesicle
Homo sapiens, Harmonizome dataset GO Cellular Component Annotations 2015

A vesicle with a coat formed of clathrin connected to the membrane via one of the clathrin adaptor complexes. (Gene Ontology, GO_0030136)

Link: http://amigo.geneontology.org/amigo/term/GO:0030136
Set type: cellular component

Genes (70):
AAK1, AP1G1, AQP2, ATP7A, BCAP31, CLINT1, CLTC, CLTCL1, CLVS1, CLVS2, CTLA4, DAB2, DENND1A, DENND1B, DENND1C, DVL1, DVL2, ECE1, EDN1, EPN3, FCHO1, FCHO2, FOLR1, FURIN, GGA2,
GOPC, HAX1, HIP1, HIP1R, IGF2R, LMBRD1, LRP1, MALL, MLC1, MYO1E, MYO6, NUMB, OCRL, PHETA1, PHETA2, PIK3C2A, RAB14, RAB27B, RAB35, RAB8A, RAB8B, RGS19, SCAMP1, SCYL2, SGIP1,
SH3BP4, SLC2A4, SNAP91, SNX18, SNX3, SNX9, SORT1, SPG21, STEAP2, STON2, STX6, TMED10, TMED9, TNK2, UNC13D, VAMP2, VAMP3, VTI1A, VWF, WIPI1
